Organism: Homo sapiens
Source: Harmonizome dataset PANTHER Pathways
Set type: pathway
Association: protein-pathway associations from curated pathways
Measurement: association by literature curation

Genes (70):
- MAPK3 (mitogen-activated protein kinase 3)
- MAPK8 (mitogen-activated protein kinase 8)
- SRF (serum response factor)
- GSK3A (glycogen synthase kinase 3 alpha)
- RAC3 (Rac family small GTPase 3)
- CDC42 (cell division cycle 42)
- GSK3B (glycogen synthase kinase 3 beta)
- MAP2K7 (mitogen-activated protein kinase kinase 7)
- RHOB (ras homolog family member B)
- PLD2 (phospholipase D2)
- MAPK12 (mitogen-activated protein kinase 12)
- RHOA (ras homolog family member A)
- ETS1 (ETS proto-oncogene 1, transcription factor)
- MAP2K4 (mitogen-activated protein kinase kinase 4)
- MAPK10 (mitogen-activated protein kinase 10)
- RPS6KA3 (ribosomal protein S6 kinase A3)
- PIK3CA (phosphatidylinositol-4,5-bisphosphate 3-kinase catalytic subunit alpha)
- PAK2 (p21 (RAC1) activated kinase 2)
- EXOC2 (exocyst complex component 2)
- RALGDS (ral guanine nucleotide dissociation stimulator)
- NRAS (NRAS proto-oncogene, GTPase)
- ATF2 (activating transcription factor 2)
- PAK1 (p21 (RAC1) activated kinase 1)
- AKT1 (AKT serine/threonine kinase 1)
- RPS6KA6 (ribosomal protein S6 kinase A6)
- JUN (Jun proto-oncogene, AP-1 transcription factor subunit)
- MAP3K7CL (MAP3K7 C-terminal like)
- GRB2 (growth factor receptor bound protein 2)
- MAP3K4 (mitogen-activated protein kinase kinase kinase 4)
- RAC1 (Rac family small GTPase 1)
- MAP2K3 (mitogen-activated protein kinase kinase 3)
- RHOC (ras homolog family member C)
- SOS1 (SOS Ras/Rac guanine nucleotide exchange factor 1)
- BRAF (B-Raf proto-oncogene, serine/threonine kinase)
- RPS6KA1 (ribosomal protein S6 kinase A1)
- MAPKAPK2 (MAPK activated protein kinase 2)
- MAPK9 (mitogen-activated protein kinase 9)
- RGL1 (ral guanine nucleotide dissociation stimulator like 1)
- SOS2 (SOS Ras/Rho guanine nucleotide exchange factor 2)
- RALB (RAS like proto-oncogene B)
- PLD1 (phospholipase D1)
- KRAS (KRas proto-oncogene, GTPase)
- PIK3C3 (phosphatidylinositol 3-kinase catalytic subunit type 3)
- STAT1 (signal transducer and activator of transcription 1)
- RAF1 (Raf-1 proto-oncogene, serine/threonine kinase)
- MAPK14 (mitogen-activated protein kinase 14)
- ARAF (A-Raf proto-oncogene, serine/threonine kinase)
- RAC2 (Rac family small GTPase 2)
- STAT3 (signal transducer and activator of transcription 3)
- MAPK1 (mitogen-activated protein kinase 1)
- RALA (RAS like proto-oncogene A)
- PIK3CG (phosphatidylinositol-4,5-bisphosphate 3-kinase catalytic subunit gamma)
- HRAS (HRas proto-oncogene, GTPase)
- MAP2K1 (mitogen-activated protein kinase kinase 1)
- TIAM1 (TIAM Rac1 associated GEF 1)
- MAPK11 (mitogen-activated protein kinase 11)
- MAPK13 (mitogen-activated protein kinase 13)
- SHC1 (SHC adaptor protein 1)
- MAP2K2 (mitogen-activated protein kinase kinase 2)
- PIK3CB (phosphatidylinositol-4,5-bisphosphate 3-kinase catalytic subunit beta)
- MAPKAPK3 (MAPK activated protein kinase 3)
- PIK3CD (phosphatidylinositol-4,5-bisphosphate 3-kinase catalytic subunit delta)
- MAP3K1 (mitogen-activated protein kinase kinase kinase 1)
- RGL2 (ral guanine nucleotide dissociation stimulator like 2)
- PDPK1 (3-phosphoinositide dependent protein kinase 1)
- RPS6KA2 (ribosomal protein S6 kinase A2)
- MAP2K6 (mitogen-activated protein kinase kinase 6)
- PAK3 (p21 (RAC1) activated kinase 3)
- AKT3 (AKT serine/threonine kinase 3)
- ELK1 (ETS transcription factor ELK1)

Gene list: Ras Pathway
Link: http://www.pantherdb.org/pathway/pathDetail.do?clsAccession=P04393
